Organism: Homo sapiens
Source: MSigDB 2026.2.Hs, Human Phenotype Ontology

Members (9):
- LRP12 (LDL receptor related protein 12)
- RILPL1 (Rab interacting lysosomal protein like 1)
- RAI1 (retinoic acid induced 1)
- GIPC1 (GIPC PDZ domain containing family member 1)
- MATR3 (matrin 3)
- ABCD3 (ATP binding cassette subfamily D member 3)
- LAMA3 (laminin subunit alpha 3)
- NOTCH2NLC (notch 2 N-terminal like C)
- NUTM2B-AS1 (NUTM2B antisense RNA 1)

Gene set: HP_ABNORMAL_VOCAL_CORD_MORPHOLOGY
Abnormal vocal cord morphology. An abnormality of the vocal cord. [https://orcid.org/0000-0002-0736-9199]
Exact source: HP:0008777
